microRNA set: Irf9
Species: Mus musculus
Database: miEAA, miRTarBase mature

microRNAs (4):
mmu-miR-362-3p mmu-miR-3097-3p mmu-miR-717 mmu-miR-329-3p
